Organism: Homo sapiens
Source: miEAA, miRPathDB GO Molecular function mature

microRNAs (66):
- hsa-let-7b-5p
- hsa-miR-1-3p
- hsa-miR-1229-3p
- hsa-miR-1233-5p
- hsa-miR-1245b-5p
- hsa-miR-125b-5p
- hsa-miR-128-1-5p
- hsa-miR-128-2-5p
- hsa-miR-1296-5p
- hsa-miR-1301-3p
- hsa-miR-133a-3p
- hsa-miR-133b
- hsa-miR-1343-5p
- hsa-miR-145-5p
- hsa-miR-149-5p
- hsa-miR-155-5p
- hsa-miR-15b-5p
- hsa-miR-16-5p
- hsa-miR-17-5p
- hsa-miR-184
- hsa-miR-185-5p
- hsa-miR-186-5p
- hsa-miR-193b-3p
- hsa-miR-197-3p
- hsa-miR-19a-3p
- hsa-miR-19b-3p
- hsa-miR-203a-3p
- hsa-miR-214-3p
- hsa-miR-218-5p
- hsa-miR-22-3p
- hsa-miR-221-3p
- hsa-miR-222-3p
- hsa-miR-30a-5p
- hsa-miR-30c-5p
- hsa-miR-3142
- hsa-miR-3144-5p
- hsa-miR-3191-3p
- hsa-miR-324-3p
- hsa-miR-328-3p
- hsa-miR-331-3p
- hsa-miR-34a-5p
- hsa-miR-423-5p
- hsa-miR-4253
- hsa-miR-451b
- hsa-miR-4520-3p
- hsa-miR-4536-3p
- hsa-miR-4652-5p
- hsa-miR-4723-5p
- hsa-miR-484
- hsa-miR-491-5p
- hsa-miR-503-5p
- hsa-miR-517b-3p
- hsa-miR-5190
- hsa-miR-548at-5p
- hsa-miR-615-3p
- hsa-miR-6778-5p
- hsa-miR-6810-5p
- hsa-miR-6862-5p
- hsa-miR-6870-5p
- hsa-miR-744-5p
- hsa-miR-875-3p
- hsa-miR-877-3p
- hsa-miR-92a-3p
- hsa-miR-93-3p
- hsa-miR-93-5p
- hsa-miR-939-5p

microRNA set: cadherin binding
